Organism: Homo sapiens
Source: DGIdb

Targets (25):
- EPHA2 (EPH receptor A2): DTC
- MARK3 (microtubule affinity regulating kinase 3): DTC
- ATM (ATM serine/threonine kinase): DTC
- PRKCG (protein kinase C gamma): DTC
- MARK2 (microtubule affinity regulating kinase 2): DTC
- FGFR3 (fibroblast growth factor receptor 3): DTC
- PLK3 (polo like kinase 3): DTC
- LYN (LYN proto-oncogene, Src family tyrosine kinase): DTC
- PRKCD (protein kinase C delta): DTC
- RPS6KA3 (ribosomal protein S6 kinase A3): DTC
- PDPK1 (3-phosphoinositide dependent protein kinase 1): DTC
- PIM1 (Pim-1 proto-oncogene, serine/threonine kinase): DTC
- CDK1 (cyclin dependent kinase 1): DTC
- KIT (KIT proto-oncogene, receptor tyrosine kinase): DTC
- CDK2 (cyclin dependent kinase 2): DTC
- ERBB4 (erb-b2 receptor tyrosine kinase 4): DTC
- NPC1 (NPC intracellular cholesterol transporter 1): DTC
- CHEK2 (checkpoint kinase 2): DTC
- FGFR1 (fibroblast growth factor receptor 1): DTC
- RPS6KB1 (ribosomal protein S6 kinase B1): DTC
- IKBKB (inhibitor of nuclear factor kappa B kinase subunit beta): DTC
- CSNK2A1 (casein kinase 2 alpha 1): DTC
- AURKA (aurora kinase A): DTC
- CHEK1 (checkpoint kinase 1): DTC
- BLK (BLK proto-oncogene, Src family tyrosine kinase): DTC

Compound: GNF-PF-2301
